# STAT2 (signal transducer and activator of transcription 2) (part 3 of 5)

Organism: Homo sapiens
Source: GTRD 20.06
Method: at least one ChIP-seq meta-cluster of the factor in the promoter, -1000 to +100 bp from the transcription start site

Bound genes, continued:
ENSG00000262879, ENSG00000263020, ENSG00000263212, ENSG00000263293, ENSG00000263450, ENSG00000263551, ENSG00000263884, ENSG00000263934, ENSG00000264057, ENSG00000264187, ENSG00000264246, ENSG00000264296, ENSG00000264300, ENSG00000264663, ENSG00000264699, ENSG00000264874, ENSG00000264920, ENSG00000265118, ENSG00000265298, ENSG00000265303, ENSG00000265408, ENSG00000265460, ENSG00000265690, ENSG00000265888, ENSG00000265982,
ENSG00000266155, ENSG00000266236, ENSG00000266441, ENSG00000266445, ENSG00000266604, ENSG00000266969, ENSG00000267001, ENSG00000267047, ENSG00000267097, ENSG00000267121, ENSG00000267140, ENSG00000267174, ENSG00000267209, ENSG00000267228, ENSG00000267261, ENSG00000267280, ENSG00000267322, ENSG00000267352, ENSG00000267355, ENSG00000267385, ENSG00000267415, ENSG00000267477, ENSG00000267487, ENSG00000267532, ENSG00000267558,
ENSG00000267582, ENSG00000267592, ENSG00000267597, ENSG00000267630, ENSG00000267676, ENSG00000267742, ENSG00000267748, ENSG00000267751, ENSG00000267775, ENSG00000267779, ENSG00000267852, ENSG00000268061, ENSG00000268149, ENSG00000268193, ENSG00000268282, ENSG00000268336, ENSG00000268364, ENSG00000268407, ENSG00000268465, ENSG00000268510, ENSG00000268541, ENSG00000268582, ENSG00000268589, ENSG00000268620, ENSG00000268669,
ENSG00000268731, ENSG00000268750, ENSG00000268790, ENSG00000268804, ENSG00000268858, ENSG00000268869, ENSG00000268870, ENSG00000268992, ENSG00000269012, ENSG00000269014, ENSG00000269054, ENSG00000269188, ENSG00000269243, ENSG00000269580, ENSG00000269637, ENSG00000269706, ENSG00000269721, ENSG00000269787, ENSG00000269896, ENSG00000269921, ENSG00000269961, ENSG00000270024, ENSG00000270149, ENSG00000270269, ENSG00000270304,
ENSG00000270316, ENSG00000270332, ENSG00000270381, ENSG00000270423, ENSG00000270433, ENSG00000270449, ENSG00000270488, ENSG00000270562, ENSG00000270584, ENSG00000270587, ENSG00000270591, ENSG00000270604, ENSG00000270607, ENSG00000270652, ENSG00000270719, ENSG00000270856, ENSG00000270866, ENSG00000270896, ENSG00000270897, ENSG00000270914, ENSG00000270980, ENSG00000270992, ENSG00000271002, ENSG00000271013, ENSG00000271040,
ENSG00000271047, ENSG00000271048, ENSG00000271063, ENSG00000271086, ENSG00000271099, ENSG00000271113, ENSG00000271137, ENSG00000271202, ENSG00000271216, ENSG00000271220, ENSG00000271264, ENSG00000271318, ENSG00000271361, ENSG00000271380, ENSG00000271538, ENSG00000271559, ENSG00000271581, ENSG00000271611, ENSG00000271629, ENSG00000271701, ENSG00000271741, ENSG00000271793, ENSG00000271849, ENSG00000271853, ENSG00000271855,
ENSG00000271857, ENSG00000271888, ENSG00000272162, ENSG00000272180, ENSG00000272192, ENSG00000272195, ENSG00000272205, ENSG00000272269, ENSG00000272277, ENSG00000272374, ENSG00000272446, ENSG00000272502, ENSG00000272524, ENSG00000272525, ENSG00000272617, ENSG00000272645, ENSG00000272657, ENSG00000272677, ENSG00000272721, ENSG00000272741, ENSG00000272752, ENSG00000272865, ENSG00000272888, ENSG00000272894, ENSG00000272897,
ENSG00000272921, ENSG00000272933, ENSG00000272969, ENSG00000272980, ENSG00000273004, ENSG00000273015, ENSG00000273066, ENSG00000273129, ENSG00000273154, ENSG00000273155, ENSG00000273179, ENSG00000273189, ENSG00000273257, ENSG00000273269, ENSG00000273341, ENSG00000273345, ENSG00000273432, ENSG00000273484, ENSG00000273570, ENSG00000273654, ENSG00000273674, ENSG00000273734, ENSG00000273844, ENSG00000273942, ENSG00000273961,
ENSG00000273997, ENSG00000274051, ENSG00000274086, ENSG00000274121, ENSG00000274150, ENSG00000274154, ENSG00000274212, ENSG00000274245, ENSG00000274259, ENSG00000274346, ENSG00000274430, ENSG00000274520, ENSG00000274527, ENSG00000274562, ENSG00000274594, ENSG00000274760, ENSG00000274798, ENSG00000274874, ENSG00000274934, ENSG00000275103, ENSG00000275138, ENSG00000275157, ENSG00000275198, ENSG00000275250, ENSG00000275294,
ENSG00000275645, ENSG00000275646, ENSG00000275674, ENSG00000275908, ENSG00000275980, ENSG00000275981, ENSG00000276058, ENSG00000276100, ENSG00000276156, ENSG00000276431, ENSG00000276496, ENSG00000276507, ENSG00000276528, ENSG00000276586, ENSG00000276730, ENSG00000276784, ENSG00000276897, ENSG00000276945, ENSG00000277174, ENSG00000277460, ENSG00000277496, ENSG00000277509, ENSG00000277511, ENSG00000277513, ENSG00000277524,
ENSG00000277602, ENSG00000277708, ENSG00000277826, ENSG00000277830, ENSG00000277859, ENSG00000277922, ENSG00000278013, ENSG00000278050, ENSG00000278144, ENSG00000278217, ENSG00000278275, ENSG00000278324, ENSG00000278334, ENSG00000278337, ENSG00000278410, ENSG00000278592, ENSG00000278621, ENSG00000278665, ENSG00000278683, ENSG00000278778, ENSG00000278861, ENSG00000278865, ENSG00000278866, ENSG00000278876, ENSG00000278886,
ENSG00000278893, ENSG00000278896, ENSG00000278897, ENSG00000278898, ENSG00000278901, ENSG00000278928, ENSG00000278934, ENSG00000278939, ENSG00000278952, ENSG00000278957, ENSG00000278972, ENSG00000278979, ENSG00000278983, ENSG00000279024, ENSG00000279033, ENSG00000279048, ENSG00000279061, ENSG00000279067, ENSG00000279073, ENSG00000279082, ENSG00000279091, ENSG00000279098, ENSG00000279099, ENSG00000279122, ENSG00000279126,
ENSG00000279139, ENSG00000279140, ENSG00000279148, ENSG00000279160, ENSG00000279164, ENSG00000279171, ENSG00000279181, ENSG00000279196, ENSG00000279201, ENSG00000279259, ENSG00000279264, ENSG00000279284, ENSG00000279314, ENSG00000279348, ENSG00000279352, ENSG00000279366, ENSG00000279380, ENSG00000279382, ENSG00000279392, ENSG00000279407, ENSG00000279414, ENSG00000279470, ENSG00000279472, ENSG00000279504, ENSG00000279521,
ENSG00000279524, ENSG00000279542, ENSG00000279543, ENSG00000279565, ENSG00000279576, ENSG00000279584, ENSG00000279601, ENSG00000279602, ENSG00000279613, ENSG00000279637, ENSG00000279640, ENSG00000279663, ENSG00000279673, ENSG00000279684, ENSG00000279696, ENSG00000279708, ENSG00000279742, ENSG00000279775, ENSG00000279799, ENSG00000279842, ENSG00000279846, ENSG00000279858, ENSG00000279859, ENSG00000279865, ENSG00000279884,
ENSG00000279901, ENSG00000279905, ENSG00000279909, ENSG00000279916, ENSG00000279939, ENSG00000279988, ENSG00000280003, ENSG00000280010, ENSG00000280033, ENSG00000280037, ENSG00000280046, ENSG00000280049, ENSG00000280082, ENSG00000280083, ENSG00000280096, ENSG00000280098, ENSG00000280129, ENSG00000280138, ENSG00000280139, ENSG00000280140, ENSG00000280142, ENSG00000280149, ENSG00000280161, ENSG00000280163, ENSG00000280187,
ENSG00000280189, ENSG00000280196, ENSG00000280211, ENSG00000280219, ENSG00000280232, ENSG00000280245, ENSG00000280247, ENSG00000280265, ENSG00000280274, ENSG00000280277, ENSG00000280284, ENSG00000280295, ENSG00000280307, ENSG00000280317, ENSG00000280326, ENSG00000280331, ENSG00000280338, ENSG00000280339, ENSG00000280340, ENSG00000280387, ENSG00000280414, ENSG00000280426, ENSG00000280430, ENSG00000280440, ENSG00000280530,
ENSG00000280571, ENSG00000280607, ENSG00000280671, ENSG00000280734, ENSG00000280778, ENSG00000280890, ENSG00000281311, ENSG00000281613, ENSG00000281620, ENSG00000281676, ENSG00000282199, ENSG00000282527, ENSG00000282682, ENSG00000282827, ENSG00000282836, ENSG00000282897, ENSG00000282943, ENSG00000282960, ENSG00000283043, ENSG00000283065, ENSG00000283162, ENSG00000283224, ENSG00000283228, ENSG00000283321, ENSG00000283332,
ENSG00000283356, ENSG00000283549, ENSG00000283563, ENSG00000283580, ENSG00000283590, ENSG00000283602, ENSG00000283635, ENTPD1-AS1, ENTPD3-AS1, ENTPD4, ENTR1, ENY2, EOGT, EOLA1, EOLA1-DT, EP300, EPB41L2, EPB41L3, EPB41L4A, EPB41L4B, EPC1-AS1, EPCAM, EPCIP, EPCIP-AS1, EPG5,
EPHA10, EPHA4, EPHB1, EPHB3, EPHB4, EPHX2, EPOR, EPPIN, EPPK1, EPRS1, EPS15, EPS8L1, EPSTI1, ERAP1, ERAP2, ERBB2, ERBB3, ERBIN, ERC1, ERC2, ERCC1, ERCC2, ERCC5, ERCC6L2, ERCC6L2-AS1,
ERG, ERG28, ERGIC3, ERH, ERI1, ERI2, ERI3, ERICH1, ERICH6, ERICH6-AS1, ERLIN2, ERMAP, ERMARD, ERN1, ERO1A, ERO1B, ERVE-5, ERVK3-1, ERVMER34-1, ERVV-1, ESAM, ESF1, ESPL1, ESPN, ESR2,
ESRP1, ESRP2, ESRRA, ESRRG, ESS2, ESYT1, ESYT2, ESYT3, ETFB, ETFBKMT, ETFDH, ETFRF1, ETNK1, ETNK1-DT, ETNK2, ETS1, ETS2, ETV1, ETV2, ETV6, ETV7, EVA1C, EVC, EVI2A, EVI5,
EVL, EVPL, EWSAT1, EWSR1, EXD3, EXO5, EXOC1, EXOC2, EXOC3L2, EXOC4, EXOC5, EXOC6B, EXOC7, EXOC8, EXOSC10, EXOSC2, EXOSC3, EXOSC7, EXOSC8, EXOSC9, EXPH5, EXTL3, EYA1, EYA2, EYA3,
EYS, EZH1, EZH2, F10, F13B, F3, F8, FAABTP, FAAP20, FAAP24, FABP4, FABP5P3, FABP5P5, FABP5P6, FADD, FAF1, FAF2, FAHD1, FAHD2A, FAM110A, FAM111A, FAM114A2, FAM117B, FAM120AOS, FAM120B,
FAM131A, FAM131B, FAM135A, FAM135B, FAM13A, FAM149B1, FAM151B-DT, FAM162A, FAM167A, FAM167A-AS1, FAM174A, FAM174A-DT, FAM174B, FAM174C, FAM177B, FAM178B, FAM184A, FAM185A, FAM187A, FAM193B, FAM204A, FAM209A, FAM20B, FAM215A, FAM216A,
FAM21EP, FAM220A, FAM222B, FAM227B, FAM228A, FAM228B, FAM229B, FAM234A, FAM237B, FAM240B, FAM241B, FAM32A, FAM3C, FAM47E, FAM47E-STBD1, FAM66B, FAM76A, FAM76B, FAM81A, FAM86B3P, FAM86C2P, FAM87A, FAM89A, FAM8A1, FANCA,
FANCD2, FANCG, FANCI, FANK1, FAR1, FAR2, FARP1, FARP2, FARS2, FASTK, FASTKD1, FASTKD4, FASTKD5, FAU, FAXC, FBH1, FBL, FBLL1, FBLN2, FBLN5, FBN1, FBXL12, FBXL13, FBXL14, FBXL18,
FBXL19, FBXL19-AS1, FBXL5, FBXL9P, FBXO10, FBXO15, FBXO16, FBXO21, FBXO22, FBXO24, FBXO25, FBXO28, FBXO3, FBXO31, FBXO33, FBXO36, FBXO38, FBXO44, FBXO45, FBXO48, FBXO7, FBXO8, FBXO9, FBXW11, FBXW2,
FBXW5, FBXW7, FBXW8, FBXW9, FCAMR, FCER1A, FCF1, FCGR2A, FCGR3B, FCGRT, FCHO1, FCHO2, FCHSD1, FCHSD2, FCMR, FCN1, FCN3, FCRL1, FCRL6, FCRLB, FDFT1, FDPS, FDPSP8, FDX2, FDXR,
FECH, FEM1C, FENDRR, FERRY3, FEZ2, FGD4, FGD5, FGF12-AS1, FGF12-AS2, FGF12-AS3, FGF17, FGF7, FGF9, FGFBP3, FGFR1OP2, FGFR4, FGGY, FGL1, FH, FHIP1A, FHIP1A-DT, FHIP2A, FHIP2B, FHL1P1, FHL3,
FHOD1, FHOD3, FIBP, FICD, FIG4, FIGLA, FIGNL1, FILIP1L, FIRRE, FITM2, FKBP11, FKBP14, FKBP3, FKBP8, FKBPL, FKTN, FKTN-AS1, FLACC1, FLCN, FLG-AS1, FLJ30679, FLJ33534, FLJ40288, FLOT2, FLT3LG,
FLVCR1, FLVCR1-DT, FLVCR2, FLYWCH1, FMC1, FMC1-LUC7L2, FMN2, FMNL1, FMNL2, FMNL3, FMR1, FMR1-AS1, FN3K, FNBP4, FNDC3A, FNDC3B, FNDC5, FNIP1, FNTA, FNTB, FO704657.1, FOCAD, FOLR2, FOS, FOSB,
FOSL1, FOSL2, FOSL2-AS1, FOXA2, FOXD1, FOXE1, FOXF2-DT, FOXJ2, FOXJ3, FOXM1, FOXN2, FOXN3, FOXO1, FOXO3, FOXO4, FOXP1, FOXP2, FOXR1, FOXRED1, FOXRED2, FPGS, FPGT, FPGT-TNNI3K, FRA10AC1, FRAT2,
FREM1, FREM3, FREY1, FRG1, FRG1-DT, FRK, FRMD3, FRMD4B, FRMD5, FRMD6, FRMPD3, FRS2, FRS3, FRY, FRYL, FSCN1, FSCN2, FSD1, FSIP1, FSTL3, FSTL5, FTCD, FTCDNL1, FTH1, FTH1P2,
FTLP9, FTO, FTSJ1, FTX, FUBP1, FUBP3, FUCA1, FUCA2, FURIN, FUS, FUT2, FUT4, FUT8, FUZ, FXR1, FXYD6, FYN, FYRD1, FZD1, FZD2, FZD3, FZD4, FZD4-DT, FZD5, FZD6,
G2E3, G2E3P1, G3BP1, G3BP1P1, G3BP2, G6PC1, G6PC3, G6PD, GAA, GAB1, GABARAP, GABARAPL2, GABBR2, GABPA, GABPB1, GABRA3, GABRB3, GABRE, GABRG3, GABRR1, GADD45B, GAK, GALC, GALE, GALK1,
GALNS, GALNT10, GALNT12, GALNT6, GALNT7, GALNT7-DT, GALNT9, GALT, GAN, GANC, GAPDH, GAPDHP16, GAPDHP36, GAPDHP51, GAPVD1, GAR1, GAR1-DT, GARIN5A, GARIN5B, GARNL3, GARS1, GART, GAS2L1, GAS5, GASK1B-AS1,
GATA3, GATA3-AS1, GATA4, GATA6-AS1, GATAD2B, GATB, GATC, GATD1, GATM, GAU1, GBA1, GBA2, GBE1, GBF1, GBP1, GBP3, GBP4, GBX2-AS1, GCA, GCATP1, GCC2, GCDH, GCFC2, GCHFR, GCK,
GCLC, GCLM, GCN1, GCNT7, GCSAML, GCSH, GDAP2, GDF15, GDF9, GDI2, GEM, GEMIN4, GEMIN5, GEN1, GET1, GET3, GET4, GFI1, GFM1, GFM2, GGA1, GGCX, GGNBP2, GGPS1, GGT1,
GGT7, GHDC, GHET1, GHR, GHRL, GID4, GIGYF2, GIHCG, GIMAP5, GIMAP8, GIN1, GINS2, GINS3, GINS4, GIPC1, GIPC2, GIRGL, GIT1, GIT2, GJA1, GJB3, GJB6, GJB7, GLA, GLB1L,
GLCE, GLDC, GLDN, GLG1, GLI1, GLI3, GLIPR1L2, GLIPR2, GLIS1, GLIS2, GLMN, GLMP, GLO1, GLOD4, GLRA3, GLRB, GLS, GLS2, GLT8D1, GLT8D2, GLTP, GLUD1P2, GLUD1P3, GLULP6, GLYCTK,
GLYR1, GM2AP2, GMCL1, GMCL2, GMEB2, GMFG, GMNN, GMPPA, GNA11, GNA13, GNA14-AS1, GNA15, GNA15-DT, GNAI2, GNAL, GNAO1, GNAS, GNAT1, GNB1L, GNB2, GNB4, GNG12-AS1, GNG2, GNG4, GNL1,
GNL2, GNL3, GNMT, GNPAT, GNPDA2, GNPTAB, GNRH1, GNS, GOLGA1, GOLGA2, GOLGA3, GOLGA4, GOLGA4-AS1, GOLGA7, GOLGB1, GOLM1, GOLM2, GOLPH3L, GOLT1A, GON4L, GON7, GOPC, GORAB, GORAB-AS1, GORASP2,
GOSR1, GP9, GPAM, GPANK1, GPAT4, GPATCH11, GPATCH2, GPATCH3, GPATCH4, GPATCH8, GPBP1, GPBP1L1, GPC1, GPD2, GPER1, GPHN, GPI, GPKOW, GPM6A, GPN1, GPN3, GPNMB, GPR108, GPR137, GPR137B,
GPR137C, GPR146, GPR15, GPR155, GPR157, GPR158, GPR160, GPR161, GPR162, GPR17, GPR171, GPR180, GPR183, GPR199P, GPR39, GPR62, GPR63, GPR65, GPRASP3, GPRC5A, GPRC5B, GPRC5C, GPS2, GPSM1, GPSM2,
GPSM3, GPT2, GPX1, GRAMD1A, GRAMD1B, GRAMD2B, GRAP2, GRB10, GREB1, GREB1L, GRHL3, GRIA3, GRIK1-AS3, GRIK4, GRIN2B, GRIN3A, GRINA, GRIP2, GRK2, GRK6, GRM4, GRM5-AS1, GRM7, GRN, GRP,
GRPEL2, GRTP1-AS1, GRWD1, GSAP, GSDMB, GSDMD, GSDME, GSE1, GSK3B-DT, GSPT1, GSR, GSS, GSTA4, GSTCD, GSTK1, GSTM2, GSTM3, GSTM3P1, GSTO1, GSTO2, GSX2, GTF2A1, GTF2B, GTF2E2, GTF2F1,
GTF2F2, GTF2H1, GTF2H3, GTF2H4, GTF2IP12, GTF2IRD1, GTF2IRD1P1, GTF3A, GTF3C2, GTF3C2-AS2, GTF3C3, GTPBP1, GTPBP2, GTPBP3, GTPBP4, GTPBP8, GUCA1C, GUCA2A, GUCA2B, GUF1, GUK1, GULP1, GUSB, GUSBP11, GVQW3,
GXYLT1P5, GXYLT2, GYG1, GYPA, GYPC, GYS1, GZF1, H1-4, H1-9P, H2AC11, H2AC12, H2AC14, H2AC16, H2AC20, H2AC6, H2AX, H2AZ2, H2AZ2-DT, H2BC11, H2BC12, H2BC13, H2BC14, H2BC16P, H2BC21, H2BC26,
H3-3A, H3-3B, H3-4, H3C10, H3C11, H3C9P, H3P19, H3P33, H3P9, H4C1, H4C13, H4C16, H4C2, H4C3, H4C4, H4C5, H4C8, H6PD, HACD1, HACD2, HACD3, HACD4, HACE1, HACL1, HACL2,
HADHA, HADHB, HAGH, HAGLR, HAL, HAMP, HAND2-AS1, HAO1, HAO2, HAPLN1, HAPSTR1, HARBI1, HARS1, HARS2, HASPIN, HAT1, HAUS1, HAUS5, HAUS5-DT, HAUS8, HAVCR2, HAX1, HBD, HBP1, HBS1L,
HCCAT5, HCFC1R1, HCFC2, HCFC2P1, HCG18, HCG9, HCK, HCN1, HCN3, HCP5, HCRTR2, HDAC1P2, HDAC2, HDAC4, HDAC4-AS1, HDAC5, HDAC6, HDAC7, HDAC9, HDDC2, HDGF, HDHD2, HDLBP, HEATR1, HEATR6,
HEBP2, HECTD1, HECTD2, HECTD3, HECTD4, HECW2-AS1, HELB, HELZ2, HEMGN, HEMK1, HEMK2, HENMT1, HEPHL1, HERC4, HERC5, HERC6, HERPUD2, HERPUD2-AS1, HES4, HESX1, HEXA, HEXA-AS1, HEXB, HEXD, HEXIM1,
HEXIM2, HEY1, HEY2, HEYL, HFM1, HGD, HGH1, HGSNAT, HHAT, HHATL, HHIPL1, HIBCH, HIF1AN, HIGD1A, HIGD2A, HIGD2B, HIKESHI, HINFP, HINT1, HINT2, HINT3, HIPK1, HIPK1-AS1, HIPK2, HIPK3,
HIRA, HIRIP3, HIST2H2AA3, HIVEP3, HJURP, HK1, HLA-B, HLA-C, HLA-DMA, HLA-DMB, HLA-DPA1, HLA-DQA1, HLA-DRA, HLA-DRB6, HLA-E, HLA-F, HLA-G, HLCS, HLTF, HLX, HLX-AS1, HM13, HMBOX1, HMBS, HMCN1,
HMG20A, HMGA1, HMGA2, HMGB1, HMGB1P13, HMGB1P19, HMGB1P33, HMGB1P39, HMGB3P27, HMGB3P31, HMGB3P6, HMGCLL1, HMGCR, HMGCS1, HMGN1, HMGN1P32, HMGN2P26, HMGXB3, HMMR, HMOX2, HMX3, HNRNPA0, HNRNPA1P6, HNRNPA1P70, HNRNPA2B1,
HNRNPA3P11, HNRNPA3P16, HNRNPC, HNRNPD, HNRNPF, HNRNPH1, HNRNPH2, HNRNPL, HNRNPM, HNRNPR, HNRNPU, HNRNPUL1, HOGA1, HOMER2, HOOK1, HORMAD1, HORMAD2, HOTAIRM1, HOXA-AS3, HOXA1, HOXA10, HOXA10-AS, HOXA11, HOXA11-AS, HOXA13,
HOXA6, HOXA9, HOXB-AS3, HOXB3, HOXB4, HOXB9, HOXC5, HP1BP3, HPN, HPS5, HPSE, HRAS, HRC, HRG, HRGP2, HS3ST1, HS3ST5, hsa-mir-1253, HSD11B1, HSD17B11, HSD17B3-AS1, HSD17B4, HSD17B6, HSD17B7, HSD17B8,
HSD3BP2, HSD52, HSDL2, HSF4, HSH2D, HSP90AA1, HSP90AB1, HSP90B1, HSP90B3P, HSPA13, HSPA1A, HSPA1B, HSPA1L, HSPA2, HSPA2-AS1, HSPA6, HSPA8, HSPA9, HSPB6, HSPBP1, HSPD1, HSPD1P10, HSPE1, HSPE1-MOB4, HSPG2,
HTATIP2, HTD2, HTR3C, HTR4, HTR5A, HTR5A-AS1, HTRA2, HTT-AS, HUS1, HUWE1, HYAL1, HYCC1, HYCC2, HYDIN, HYI, HYMAI, HYOU1, HYPK, IAH1, IARS1, IARS2, IBTK, ICAM1, ICAM2, ICAM3,
ICE2, ICMT, ICMT-DT, ID1, ID3, IDH1, IDH1-AS1, IDH3A, IDH3B, IDO1, IDO2, IER2, IER5, IFI16, IFI27, IFI30, IFI35, IFI44, IFI44L, IFI6, IFIH1, IFIT1, IFIT2, IFIT3, IFIT5,
IFITM1, IFITM2, IFITM3, IFITM3P2, IFNA17, IFNAR1, IFNG-AS1, IFNL1, IFNL4, IFNNP, IFRD1, IFT122, IFT140, IFT172, IFT20, IFT25, IFT27, IFT43, IFT52, IFT57, IFT70A, IFT74, IFT74-AS1, IFT80, IFTAP,
IGF1R, IGF2BP2-AS1, IGF2BP3, IGF2R, IGFL2, IGFL2-AS1, IGFL4, IGFLR1, IGHJ6, IGHMBP2, IGHV1-45, IGHV3-20, IGHV3-49, IGHV4-34, IGHVII-60-1, IGIP, IGKV2-30, IGKV3D-20, IGLC4, IGLV1-47, IGLV2-23, IGLV3-22, IGLV4-3, IGSF23, IGSF9,
IKBIP, IKBKB, IKBKB-DT, IKBKG, IKZF3, IKZF4, IL10, IL11RA, IL12A, IL15, IL15RA, IL17RA, IL19, IL1R1, IL1R2, IL1RAP, IL20, IL20RA, IL23A, IL27, IL31RA, IL32, IL34, IL38, IL4I1,
IL4R, IL6, IL6R-AS1, ILDR2, ILF2, ILF3, ILF3-DT, IMMP2L, IMMT, IMPA2, IMPACT, IMPDH1, IMPDH2, INAVA, INCA1, INCENP, ING1, ING3, ING4, ING5, INHBE, INIP, INKA2, INO80B, INO80B-WBP1,
INO80C, INO80D, INO80E, INPP1, INPP4B, INPP5D, INPP5F, INPP5K, INSC, INSL6, INSR, INTS1, INTS10, INTS11, INTS12, INTS14, INTS2, INTS3, INTS4, INTS5, INTS6, INTS6-AS1, INTS7, INTS8, INTS9,
INTU, IP6K1, IP6K2, IP6K3, IPCEF1, IPO11, IPO13, IPO4, IPO5, IPO7, IPO8, IPO9-AS1, IQCF3, IQCH, IQCH-AS1, IQCK, IQGAP1, IQGAP2, IQGAP3, IQSEC1, IQUB, IRAG2, IRAK1BP1, IRAK2, IRF1,
IRF2, IRF2-DT, IRF2BP1, IRF4, IRF5, IRF6, IRF7, IRF8, IRF9, IRGC, IRGQ, IRX3, IRX5, ISCA2, ISCU, ISG15, ISG20, ISG20L2, ISL1, ISL1-DT, ISL2, IST1, ISY1, ISY1-RAB43, ITFG2,
ITFG2-AS1, ITGA1, ITGA11, ITGA2-AS1, ITGA3, ITGA5, ITGA6, ITGA7, ITGA9-AS1, ITGAD, ITGAE, ITGAL, ITGAM, ITGAV, ITGB1, ITGB1-DT, ITGB1BP1, ITGB2, ITGB3BP, ITGB8, ITIH2, ITIH4, ITK, ITPKC, ITPR1-DT,
ITPR2, ITPRID2, ITSN1, IVL, IVNS1ABP, IWS1, IZUMO1, IZUMO4, JADE2, JAG1, JAGN1, JAK3, JAM2, JARID2, JCAD, JDP2, JKAMP, JMJD4, JMJD4P1, JMJD6, JMJD8, JMY, JOSD1, JOSD2, JPH1,
JPT1, JPT2, JPX, JRK, JRKL, JSRP1, JTBP1, JUP, KALRN, KANK1, KANK1-AS1, KANSL1, KANSL1-AS1, KANSL2, KANSL3, KANTR, KARS1, KAT2B, KAT5, KAT6A, KAT8, KATNB1, KATNBL1, KBTBD11-OT1, KBTBD12,
KBTBD2, KBTBD3, KBTBD4, KBTBD6, KBTBD6-DT, KC6, KCNAB1, KCNAB1-AS1, KCNAB1-AS2, KCNAB2, KCNAB3, KCNC4-DT, KCND3-AS1, KCNG1, KCNH7, KCNH8, KCNIP2, KCNIP2-AS1, KCNJ1, KCNJ11, KCNJ15, KCNJ16, KCNJ5, KCNK1, KCNK4,
KCNK4-CATSPERZ, KCNK5, KCNK6, KCNN4, KCNQ2, KCNQ5, KCNS3, KCP, KCTD10, KCTD13, KCTD15, KCTD18, KCTD19, KCTD20, KCTD21-AS1, KCTD3, KCTD5, KCTD7, KCTD9, KDELR1, KDM1A, KDM2A, KDM3A, KDM3B, KDM4A,
KDM4B, KDM4C, KDM4D, KDM5B, KDM5C, KDM6A, KDM6B, KDM8, KEL, KHDRBS1, KHNYN, KHSRP, KIAA0408, KIAA0586, KIAA0753, KIAA0825, KIAA0930, KIAA1143, KIAA1191, KIAA1328, KIAA1549L, KIAA1671, KIAA1755, KIAA1958, KIAA2012-AS1,
KIF13B, KIF14, KIF15, KIF16B, KIF18A, KIF1B, KIF1C, KIF20B, KIF22, KIF23, KIF23-AS1, KIF25, KIF26B, KIF26B-AS1, KIF2A, KIF2C, KIF3A, KIF3C, KIF5A, KIF5C, KIFAP3, KIFBP, KIFC1, KIFC3, KIRREL3-AS2,
KIZ, KLB, KLC1, KLC2, KLC4, KLF1, KLF10, KLF11, KLF13, KLF15, KLF6, KLF7, KLHDC1, KLHDC10, KLHDC2, KLHDC4, KLHDC8B, KLHDC9, KLHL12, KLHL2, KLHL20, KLHL22, KLHL24, KLHL27, KLHL31,
KLHL32, KLHL35, KLHL5, KLHL7, KLK1, KLK10, KLK11, KLK2, KLK8, KLKB1, KLLN, KLRG1, KMO, KMT2A, KMT2C, KMT5A, KNL1, KNSTRN, KPNA4, KPNA5, KPNA6, KPNB1, KPTN, KRABD5, KRCC1,
KREMEN1, KRIT1, KRR1, KRT10-AS1, KRT18, KRT18P39, KRT18P55, KRT18P59, KRT18P63, KRT19, KRT20, KRT33A, KRT35, KRT36, KRT5, KRT79, KRT8, KRT81, KRT86, KRT8P38, KRT8P46, KRT8P50, KRTAP10-4, KRTAP17-1, KRTAP19-5,
KRTAP22-2, KRTAP27-1, KRTAP4-16, KSR1, KSR2, KTI12, KTN1, KXD1, KYAT1, KYAT3, L1CAM, L2HGDH, L3HYPDH, L3MBTL1, L3MBTL3, LACTB2-AS1, LAD1, LAMA1, LAMA3, LAMB1, LAMB3, LAMB4, LAMC1, LAMC2, LAMC3,
LAMP1, LAMTOR1, LAMTOR2, LAMTOR3, LAMTOR4, LAMTOR5, LAMTOR5-AS1, LANCL1, LAP3, LAP3P1, LAPTM4A, LAPTM5, LARP1, LARP1B, LARS1, LARS2, LASP1, LAT, LBH, LBR, LBX2, LCAT, LCE1D, LCE1E, LCE2A,
LCE3A, LCE3D, LCEP2, LCIIAR, LCMT1, LCMT1-AS1, LCMT1-AS2, LCMT2, LCORL, LCP1, LCP2, LDAH, LDC1P, LDHA, LDHD, LDLR, LDLRAD3, LDLRAP1, LEF1, LEKR1, LELP1, LEMD1, LEMD2, LEMD3, LEO1,
LERFS, LETM1, LETM2, LETMD1, LFNG, LGALS3, LGALS3BP, LGALS8, LGALS8-AS1, LGALS9, LGR6, LHFPL2, LHFPL5, LHPP, LHX1, LHX5, LHX9, LIAS, LIAT1, LIFR, LIG4, LILRB1, LILRB3, LIMA1, LIMCH1,
LIMD1, LIMD2, LIMK2, LIMS1, LIMS2, LIN28B, LIN28B-AS1, LIN52, LIN54, LIN7C, LIN9, LINC-PINT, LINC00106, LINC00160, LINC00161, LINC00173, LINC00189, LINC00216, LINC00222, LINC00237, LINC00240, LINC00261, LINC00272, LINC00324, LINC00343,
LINC00365, LINC00382, LINC00393, LINC00426, LINC00466, LINC00484, LINC00494, LINC00515, LINC00536, LINC00538, LINC00539, LINC00558, LINC00567, LINC00574, LINC00578, LINC00607, LINC00656, LINC00665, LINC00667, LINC00847, LINC00862, LINC00869, LINC00870, LINC00886, LINC00906,
LINC00919, LINC00921, LINC00922, LINC00941, LINC00951, LINC00958, LINC00964, LINC01003, LINC01010, LINC01013, LINC01036, LINC01072, LINC01089, LINC01093, LINC01109, LINC01121, LINC01124, LINC01128, LINC01132, LINC01140, LINC01144, LINC01192, LINC01206, LINC01235, LINC01266,
LINC01270, LINC01275, LINC01289, LINC01291, LINC01339, LINC01342, LINC01347, LINC01356, LINC01365, LINC01396, LINC01398, LINC01409, LINC01411, LINC01414, LINC01431, LINC01433, LINC01455, LINC01465, LINC01467, LINC01480, LINC01516, LINC01531, LINC01555, LINC01559, LINC01569,
LINC01581, LINC01587, LINC01592, LINC01600, LINC01605, LINC01611, LINC01623, LINC01625, LINC01638, LINC01644, LINC01653, LINC01676, LINC01686, LINC01690, LINC01694, LINC01703, LINC01717, LINC01736, LINC01738, LINC01742, LINC01744, LINC01756, LINC01761, LINC01762, LINC01770,
LINC01776, LINC01778, LINC01787, LINC01800, LINC01808, LINC01816, LINC01825, LINC01831, LINC01852, LINC01876, LINC01877, LINC01888, LINC01905, LINC01923, LINC01928, LINC01933, LINC01935, LINC01940, LINC01956, LINC02028, LINC02050, LINC02055, LINC02064, LINC02066, LINC02068,
LINC02166, LINC02167, LINC02168, LINC02180, LINC02194, LINC02226, LINC02250, LINC02271, LINC02288, LINC02312, LINC02331, LINC02356, LINC02363, LINC02366, LINC02392, LINC02432, LINC02453, LINC02466, LINC02476, LINC02482, LINC02493, LINC02496, LINC02498, LINC02504, LINC02552,
LINC02577, LINC02608, LINC02614, LINC02615, LINC02642, LINC02652, LINC02709, LINC02720, LINC02722, LINC02727, LINC02731, LINC02733, LINC02734, LINC02747, LINC02759, LINC02761, LINC02763, LINC02777, LINC02783, LINC02789, LINC02790, LINC02817, LINC02839, LINC02846, LINC02848,
LINC02889, LINC02912, LINC02941, LINC02947, LINC02950, LINC02954, LINC02955, LINC02983, LINC02984, LINC03002, LINC03009, LINC03011, LINC03013, LINC03019, LINC03021, LINC03022, LINC03023, LINC03034, LINC03040, LINC03043, LINC03065, LINC03070, LINC03084, LINC03098, LINC03100,
LINC03146, LINC03235, LINGO1, LINGO1-AS1, LINS1, LIPA, LIPE, LIPH, LIPT1, LITAF, LITATS1, LIX1L, LIX1L-AS1, LLGL2, LMAN2, LMBR1, LMCD1, LMF1, LMF2, LMLN, LMNA, LMNTD1, LMO4, LMO7, LMTK2,
LMX1A, LNC-LBCS, LNCARSR, LNCMB1, LNP1, LNPEP, LNPK, LOC100128362, LOC100128373, LOC100128655, LOC100128770, LOC100129367, LOC100129573, LOC100130612, LOC100130714, LOC100131465, LOC100133102, LOC100287290, LOC100288484, LOC100288637, LOC100289230, LOC100418768, LOC100418885, LOC100419318, LOC100419562,
LOC100419639, LOC100419713, LOC100419762, LOC100419806, LOC100419977, LOC100420027, LOC100420053, LOC100420096, LOC100420186, LOC100420205, LOC100420347, LOC100420466, LOC100420746, LOC100420790, LOC100421246, LOC100421257, LOC100421273, LOC100421347, LOC100421658, LOC100421787, LOC100422225, LOC100422274, LOC100505985, LOC100506869, LOC100506911,
LOC100507053, LOC100507250, LOC100533643, LOC100533679, LOC100652758, LOC100996437, LOC101060119, LOC101926956, LOC101926964, LOC101927131, LOC101927269, LOC101927468, LOC101927572, LOC101927608, LOC101927609, LOC101927661, LOC101927687, LOC101927702, LOC101927822, LOC101927825, LOC101927914, LOC101927993, LOC101928053, LOC101928188, LOC101928499,
LOC101928618, LOC101928622, LOC101928628, LOC101928893, LOC101928924, LOC101929227, LOC101929268, LOC101929305, LOC101929532, LOC101929536, LOC101929566, LOC101929609, LOC102546299, LOC102723536, LOC102723690, LOC102724019, LOC102724479, LOC102724877, LOC105369167, LOC105369187, LOC105370473, LOC105370670, LOC105370777, LOC105370947, LOC105370997
